maintenance of rDNA (GO:0043007)
Drosophila melanogaster, FlyEnrichr library GO Biological Process GeneRIF Predicted zscore

Set type: genes predicted for the term from their co-expression with genes already linked to it

Genes (19):
Ada3, Apc2, Bub3, Cbp80, CtBP, gro, His2Av, Hmr, Ino80, lolal, lwr, Notum, pnut, Prp40, pzg, Rox8, sqd, tgo, Trl
